anti-basement membrane glomerulonephritis
Saccharomyces cerevisiae S288C, Alliance of Genome Resources disease annotations

A Goodpasture syndrome that is characterized by damage to only kidney capillaries.

Identifier: DOID:4780
Synonyms: anti-GBM glomerulonephritis; anti-GBM nephritis; anti-glomerular basement membrane glomerulonephritis
Parent terms: is a glomerulonephritis; is a Goodpasture syndrome
Evidence codes: IEA electronic annotation

Associated genes (2):
- HOG1 (mitogen-activated protein kinase HOG1): marker via orthology, IEA based on Mapk14 (Rno), Mapk8 (Rno)
- LTE1 (mitotic regulator LTE1): marker via orthology, IEA based on Rapgef1 (Rno)
